Organism: Homo sapiens
Source: Harmonizome dataset DisGeNET Gene-Disease Associations
Set type: disease
Association: gene-disease associations curated from genetic association studies
Measurement: genetic association by data aggregation from genome-wide association and other genetic association studies

Genes (7):
CDKN2A HLA-DQB1 SYNM TBX1 TBX3 TBX5 TP63

Gene set: Ulnar-Mammary Syndrome
Link: https://www.disgenet.org/browser/0/1/0/C1866994
